long-chain fatty acid omega-hydroxylase activity
Macaca mulatta, Gene Ontology annotations

Catalysis of the reaction: an omega-methyl-long-chain fatty acid + O2 + reduced [NADPH--hemoprotein reductase] = an omega-hydroxy-long-chain fatty acid + H+ + H2O + oxidized [NADPH--hemoprotein reductase]. A long-chain fatty acid has an aliphatic tail containing 13 to 22 carbons.

Identifier: GO:0102033
Parent terms: is a fatty acid omega-hydroxylase activity
Aspect: molecular function
Evidence codes: IEA electronic annotation

Genes annotated directly (3):
- CYP1A1 (cytochrome P450 family 1 subfamily A member 1): enables, IEA
- CYP2U1 (cytochrome P450 family 2 subfamily U member 1): enables, IEA
- CYP4V2 (cytochrome P450 family 4 subfamily V member 2): enables, IEA
